# mitotic spindle formation (spindle phase one)

Organism: Candidozyma auris
Source: Gene Ontology annotations
Aspect: biological process
Evidence codes: IEA electronic annotation

The cell cycle process in which the distance is lengthened between poles of the mitotic spindle during mitotic prophase.

Genes annotated directly (1):
- B9J08_004970: acts upstream of or within, IEA

Further genes annotated to more specific terms (1):
- B9J08_002064

Identifier: GO:0061804
Synonyms: mitotic spindle elongation during mitotic prophase; mitotic spindle elongation during prophase; mitotic spindle elongation during prophase and prometaphase
Parent terms: is a mitotic spindle organization; part of mitotic spindle elongation; part of mitotic spindle assembly
Child terms with annotated genes: initial mitotic spindle pole body separation (1)
